GO term: neutrophil-mediated killing of fungus
Species: Sus scrofa
Database: Gene Ontology annotations
Description: The directed killing of a fungal cell by a neutrophil.
Identifier: GO:0070947
Synonyms: neutrophil mediated killing of fungus
Parent terms: is a neutrophil-mediated killing of symbiont cell; part of defense response to fungus
Aspect: biological process
Evidence codes: IEA electronic annotation

Genes annotated directly (2):
- ELANE (elastase, neutrophil expressed): involved in, IEA
- MPO (myeloperoxidase): involved in, IEA
